# LRP2

Organism: Homo sapiens
Source: Harmonizome dataset Pathway Commons Protein-Protein Interactions
Set type: interacting protein
Association: protein-protein associations from low-throughput or high-throughput protein-protein interaction data
Measurement: association by data aggregation

low density lipoprotein receptor-related protein 2. The protein encoded by this gene, low density lipoprotein-related protein 2 (LRP2) or megalin, is a multi-ligand endocytic receptor that is expressed in many different tissues but primarily in absorptive epithilial tissues such as the kidney. This glycoprotein has a large amino-terminal extracellular domain, a single transmembrane domain, and a short carboxy-terminal cytoplasmic tail. The extracellular ligand-binding-domains bind diverse macromolecules including albumin, apolipoproteins B and E, and lipoprotein lipase. The LRP2 protein is critical for the reuptake of numerous ligands, including lipoproteins, sterols, vitamin-binding proteins, and hormones. This protein also has a role in cell-signaling; extracellular ligands include parathyroid horomones and the morphogen sonic hedgehog while cytosolic ligands include MAP kinase scaffold proteins and JNK interacting proteins. Recycling of this membrane receptor is regulated by phosphorylation of its cytoplasmic domain. Mutations in this gene cause Donnai-Barrow syndrome (DBS) and facio-oculoacoustico-renal syndrome (FOAR).[provided by RefSeq, Aug 2009] (NCBI Entrez Gene Database, 4036)

Genes (94):
- CBX5 (chromobox 5)
- GPC4 (glypican 4)
- THBS1 (thrombospondin 1)
- CTNNB1 (catenin beta 1)
- KPNA2 (karyopherin subunit alpha 2)
- ANAPC10 (anaphase promoting complex subunit 10)
- PSEN2 (presenilin 2)
- APOA1 (apolipoprotein A1)
- SDC4 (syndecan 4)
- MMP24 (matrix metallopeptidase 24)
- HSPG2 (heparan sulfate proteoglycan 2)
- DLG3 (discs large MAGUK scaffold protein 3)
- CRYZ (crystallin zeta)
- APP (amyloid beta precursor protein)
- LPL (lipoprotein lipase)
- ANKS1B (ankyrin repeat and sterile alpha motif domain containing 1B)
- LUZP2 (leucine zipper protein 2)
- INS (insulin)
- PLAU (plasminogen activator, urokinase)
- APOA4 (apolipoprotein A4)
- M6PR (mannose-6-phosphate receptor, cation dependent)
- KPNA3 (karyopherin subunit alpha 3)
- DLG2 (discs large MAGUK scaffold protein 2)
- SCGB1A1 (secretoglobin family 1A member 1)
- CLU (clusterin)
- AGRN (agrin)
- GIPC1 (GIPC PDZ domain containing family member 1)
- ATN1 (atrophin 1)
- MAPK8IP2 (mitogen-activated protein kinase 8 interacting protein 2)
- ITGB1BP1 (integrin subunit beta 1 binding protein 1)
- EEA1 (early endosome antigen 1)
- GPC6 (glypican 6)
- NOS1AP (nitric oxide synthase 1 adaptor protein)
- APOH (apolipoprotein H)
- CUBN (cubilin)
- MMP15 (matrix metallopeptidase 15)
- LRP2BP (LRP2 binding protein)
- TRIM28 (tripartite motif containing 28)
- TLN1 (talin 1)
- SDC1 (syndecan 1)
- MMP16 (matrix metallopeptidase 16)
- SDC3 (syndecan 3)
- GPC1 (glypican 1)
- APOA2 (apolipoprotein A2)
- PIP5K1C (phosphatidylinositol-4-phosphate 5-kinase type 1 gamma)
- DAB1 (DAB adaptor protein 1)
- SHBG (sex hormone binding globulin)
- ANKRA2 (ankyrin repeat family A member 2)
- APOC2 (apolipoprotein C2)
- MMP25 (matrix metallopeptidase 25)
- SERPINE1 (serpin family E member 1)
- SLC9A3 (solute carrier family 9 member A3)
- GPRASP1 (G protein-coupled receptor associated sorting protein 1)
- DLG1 (discs large MAGUK scaffold protein 1)
- H4C6 (H4 clustered histone 6)
- NCSTN (nicastrin)
- DAAM1 (dishevelled associated activator of morphogenesis 1)
- GPC2 (glypican 2)
- TG (thyroglobulin)
- LCN2 (lipocalin 2)
- LRPAP1 (LDL receptor related protein associated protein 1)
- APPL1 (adaptor protein, phosphotyrosine interacting with PH domain and leucine zipper 1)
- RBBP4 (RB binding protein 4, chromatin remodeling factor)
- SCN3A (sodium voltage-gated channel alpha subunit 3)
- APOB (apolipoprotein B)
- DAB2 (DAB adaptor protein 2)
- TTR (transthyretin)
- APOE (apolipoprotein E)
- PSEN1 (presenilin 1)
- APBB1 (amyloid beta precursor protein binding family B member 1)
- MDK (midkine)
- SDC2 (syndecan 2)
- MMP17 (matrix metallopeptidase 17)
- LDLRAP1 (low density lipoprotein receptor adaptor protein 1)
- APBA2 (amyloid beta precursor protein binding family A member 2)
- APOC3 (apolipoprotein C3)
- GPC3 (glypican 3)
- H3-4 (H3.4 histone, cluster member)
- RBP1 (retinol binding protein 1)
- ALB (albumin)
- MAPK8IP1 (mitogen-activated protein kinase 8 interacting protein 1)
- GC (GC vitamin D binding protein)
- LPA (lipoprotein(a))
- SNX17 (sorting nexin 17)
- ABL1 (ABL proto-oncogene 1, non-receptor tyrosine kinase)
- APH1B (aph-1B gamma-secretase subunit)
- OCRL (OCRL inositol polyphosphate-5-phosphatase)
- PSENEN (presenilin enhancer, gamma-secretase subunit)
- KPNA4 (karyopherin subunit alpha 4)
- DLG4 (discs large MAGUK scaffold protein 4)
- GPC5 (glypican 5)
- MMP14 (matrix metallopeptidase 14)
- MAGI1 (membrane associated guanylate kinase, WW and PDZ domain containing 1)
- SYNJ2BP (synaptojanin 2 binding protein)

Link: http://www.ncbi.nlm.nih.gov/gene/4036
